pyrimidine-containing compound transmembrane transport
Homo sapiens, Gene Ontology annotations

The process in which a pyrimidine-containing compound is transported across a membrane. A pyrimidine-containing compound is any compound that contains pyrimidine or a formal derivative thereof.

Identifier: GO:0072531
Synonyms: pyrimidine-containing compound membrane transport
Parent terms: is a transmembrane transport; is a nitrogen compound transport
Child terms with annotated genes: uridine transmembrane transport (6); thiamine transmembrane transport (7); pyrimidine nucleobase transmembrane transport (3); pyrimidine nucleotide import into mitochondrion (2)
Aspect: biological process
Evidence codes: IDA direct assay; IEA electronic annotation; IMP mutant phenotype

Genes annotated directly (6):
- SLC28A1 (solute carrier family 28 member 1): involved in, IDA (has target start location external side of plasma membrane; has end location cytoplasmic side of plasma membrane; has input uridine) PMID:22492015
- SLC28A2 (solute carrier family 28 member 2): involved in, IDA (has target start location external side of plasma membrane; has target end location cytoplasmic side of plasma membrane; has input uridine) PMID:10087507; IDA (has target start location external side of plasma membrane; has end location cytoplasmic side of plasma membrane; has input uridine) PMID:22492015
- AQP9 (aquaporin 9): involved in, IEA
- SLC29A1 (solute carrier family 29 member 1 (Augustine blood group)): involved in, IMP (has input uridine; has target start location external side of plasma membrane; has target end location cytoplasmic side of plasma membrane) PMID:9396714
- SLC29A2 (solute carrier family 29 member 2): involved in, IDA (has input uridine; has target start location external side of plasma membrane; has target end location cytoplasmic side of plasma membrane) PMID:9396714
- SLC28A3 (solute carrier family 28 member 3): involved in, IDA (has target start location external side of plasma membrane; has end location cytoplasmic side of plasma membrane; has input uridine) PMID:22492015

Further genes annotated to more specific terms (10):
SLC47A1, SLC25A33, SLC19A2, SLC29A3, SLC25A36, SLC44A4, SLC19A3, SLC22A1, SLC22A2, SLC25A19
